GO term: kininogen binding
Species: Gallus gallus
Database: Gene Ontology annotations
Description: Binding to a kininogen, a kinin precursor.
Identifier: GO:0030984
Parent terms: is a protein binding
Aspect: molecular function
Evidence codes: IEA electronic annotation

Genes annotated directly (1):
- C1QBP (complement C1q binding protein): enables, IEA
